Set: glutaredoxin
Organism: Homo sapiens
Source: Harmonizome dataset GeneRIF Biological Term Annotations
Set type: biological term
Association: gene-biological term associations from literature-supported statements describing functions of genes
Measurement: association by literature curation

Genes (18):
- TNF (tumor necrosis factor)
- ATP7A (ATPase copper transporting alpha)
- CASP3 (caspase 3)
- ISCU (iron-sulfur cluster assembly enzyme)
- MSRA (methionine sulfoxide reductase A)
- SOD1 (superoxide dismutase 1)
- GLRX2 (glutaredoxin 2)
- TXN (thioredoxin)
- PRDX3 (peroxiredoxin 3)
- GLRX5 (glutaredoxin 5)
- TXNRD1 (thioredoxin reductase 1)
- CLIC1 (CLIC family member 1)
- ATP7B (ATPase copper transporting beta)
- PRDX1 (peroxiredoxin 1)
- MSRB2 (methionine sulfoxide reductase B2)
- GLRX (glutaredoxin)
- ATOX1 (antioxidant 1 copper chaperone)
- TXN2 (thioredoxin 2)
